Disease: autism susceptibility 1
Species: Homo sapiens
Database: GenCC gene-disease validity submissions
Identifier: MONDO:0020643

Genes (1):
- RBFOX1 (RNA binding fox-1 homolog 1): limited (unknown, Laboratory for Molecular Medicine)
